Organism: Homo sapiens
Source: Enrichr library HuBMAP ASCTplusB augmented 2022
Set type: marker genes of a cell type
Resource: https://hubmapconsortium.github.io/ccf-asct-reporter/

Genes (106):
FGR, FCGR3A, CYTH4, LILRB4, MSRB1, FCER1G, KCNE3, CD14, TBXAS1, RARA, RAB24, CLEC7A, CD300A, LILRB3, NCF2, RASGRP4, S100A9, CSF2RA, SIRPB1, CD300E, DOK3, MEFV, GLIPR2, RBM47, CSF3R,
ADAP2, NCF1, TYMP, SERPINA1, IGSF6, ITGAM, IFITM3, LILRB2, NFAM1, PLBD1, CXCL16, NLRC4, MYO1F, HES4, NCF1B, TLR8, TYROBP, NLRP12, TFEB, FCN1, SLC15A3, SIGLEC10, VASP, IFI30, ITGAX,
PYCARD, MPEG1, CCR1, APOBEC3A, PADI2, LILRA5, DPEP2, MS4A7, LILRA6, FGL2, SLC11A1, SIRPB2, NCF1C, OSCAR, CD300LF, CD33, SIGLEC9, EMILIN2, LILRA1, CYBB, ZNF467, UNC93B1, PILRA, SIGLEC7, TNFAIP2,
ADGRE2, LILRB1, SLC7A7, NINJ1, EFHD2, HCK, PLEKHO2, CDA, CSF1R, THEMIS2, AOAH, GAS7, C5AR1, CD300LB, CD68, LTBR, HK3, ALOX5, LST1, MNDA, BRI3, LRRC25, FCGRT, PTAFR, FPR1,
PRKCD, ARRB2, BCL3, VSIR, ALDH3B1, LILRA2

Gene list: CD14-low, CD16-positive monocyte - Blood
